# mRNA 3'-end processing

Organism: Homo sapiens
Source: miEAA, miRPathDB Reactome mature

microRNAs (16):
- hsa-miR-6831-3p
- hsa-miR-376a-2-5p
- hsa-miR-3115
- hsa-miR-4483
- hsa-miR-378a-3p
- hsa-miR-488-3p
- hsa-miR-615-3p
- hsa-miR-6863
- hsa-miR-186-5p
- hsa-miR-6756-5p
- hsa-miR-1-3p
- hsa-miR-3935
- hsa-miR-6730-5p
- hsa-miR-1293
- hsa-miR-6766-5p
- hsa-miR-3668
